# choroid plexus papilloma

Organism: Mus musculus
Source: Alliance of Genome Resources disease annotations
Evidence codes: IEA electronic annotation

A usually benign neoplasm that arises from the cuboidal epithelium of the choroid plexus and takes the form of an enlarged CHOROID PLEXUS, which may be associated with oversecretion of CSF. The tumor usually presents in the first decade of life with signs of increased intracranial pressure including HEADACHES; ATAXIA; DIPLOPIA; and alterations of mental status. In children it is most common in the lateral ventricles and in adults it tends to arise in the fourth ventricle. Malignant transformation to choroid plexus carcinomas may rarely occur. (Adams et al., Principles of Neurology, 6th ed, p667; DeVita et al., Cancer: Principles and Practice of Oncology, 5th ed, p2072)

Associated genes (1):
- Trp53 (transformation related protein 53): implicated via orthology, IEA based on TP53 (Hsa)

Identifier: DOID:2626
Synonyms: childhood choroid plexus papilloma; choroid plexus papilloma, no ICD-O subtype; choroid plexus papillomas; CPP; papilloma of choroid plexus; papilloma of the choroid plexus
Parent terms: is a central nervous system benign neoplasm; is a papilloma; is a cerebrovascular benign neoplasm; is a Choroid Plexus Neoplasms
